Ruvb-like dna helicases (RUVB)
Drosophila melanogaster, FlyBase gene groups

Identifier: FBgg0001586
Parent terms: subgroup of Dna helicases (DNAHEL)

Members (2):
- rept (reptin)
- pont (pontin)
